# spastic ataxia

Organism: Rattus norvegicus
Source: Alliance of Genome Resources disease annotations
Evidence codes: IEA electronic annotation

A hereditary ataxia that is characterized by early onset of cerebellar ataxia, pyramidal tract signs and peripheral neuropathy.

Associated genes (6):
- Coq4 (coenzyme Q4): implicated via orthology, IEA based on COQ4 (Hsa)
- Chp1 (calcineurin-like EF-hand protein 1): implicated via orthology, IEA based on CHP1 (Hsa)
- LOC120102456 (calcineurin B homologous protein 1-like): implicated via orthology, IEA based on CHP1 (Hsa)
- Tuba4a (tubulin, alpha 4A): implicated via orthology, IEA based on TUBA4A (Hsa)
- Afg3l2 (AFG3 like matrix AAA peptidase subunit 2): implicated via orthology, IEA based on AFG3L2 (Hsa)
- Chp1l1 (calcineurin-like EF-hand protein 1 like 1): implicated via orthology, IEA based on CHP1 (Hsa)

Further genes annotated to more specific terms (7):
Ankfy1, Kif1c, Mars2, Mtpap, Nkx6-2, Sacs, Vamp1

Identifier: DOID:0050952
Parent terms: is a hereditary ataxia; is a intellectual disability; is a optic atrophy; is a Spinocerebellar Ataxias; is a Muscle Spasticity
Child terms with annotated genes: spastic ataxia 1 (1); spastic ataxia 2 (1); spastic ataxia 3 (1); spastic ataxia 4 (1); spastic ataxia 5 (1); Charlevoix-Saguenay spastic ataxia (2); spastic ataxia 8 (1)
